optic lobe
Homo sapiens, Harmonizome dataset TISSUES Text-mining Tissue Protein Expression Evidence Scores

Either of two prominences of the midbrain concerned with vision. (BRENDA Tissue and Enzyme Source Ontology, BTO_0000965)

Set type: tissue
Association: protein-tissue associations from automated text-mining of biomedical literature
Measurement: association by text-mining

Genes (381):
TECTA, EFNA2, SEMG1, CHAT, ACHE, CALB1, PVALB, TIMELESS, BDNF, BCS1L, EPHA3, POU4F1, TAC1, NPY, GAD2, EN2, FOS, CHRNA4, GAD1, NTF4, CALB2, EFNA5, DTNA, NPS, EPHA8,
EFNB1, TH, DSC3, PAX7, ISL2, OPN4, POU4F2, EPHB3, PORCN, FGF8, PAX6, EN1, EPHB2, CDH7, NGF, PAX2, SST, GBX2, CDH19, VAX2, OTX2, EPHA5, SGPL1, GFAP, OLFM2,
EPHB1, BSX, SLC17A6, CDH2, PCDH19, DECR1, LGALS4, GDF5, NUFIP2, CNTF, GRM8, ADA, CDH8, OTUD4, OTUD4P1, GNRH1, SCGN, GRIA1, HCRT, ADCY1, SOX14, BCHE, EPHA4, SEMA3E, MARCHF7,
TLE4, OLFM1, CRH, HTR1A, GRM2, GNRH2, MYRF, CAPN7, EPHA7, GLUL, GAL, RICTOR, MAP2, GRIA4, ABAT, ROBO2, PCDH11Y, CCK, CLOCK, PENK, RXFP4, PTH2, SDF4, PCDH11X, NOTCH1,
EFNB2, MAP1B, SEMA3C, FOXN4, CALM1, RYK, SOX21, RNF216, PTDSS2, NDUFB11, NGFR, DYRK1A, RHO, CALM3, CALM2, DES, BOD1, HTR1F, POU4F3, GRM7, PLXNA3, OPRM1, PAG1, GSX1, BRD2,
PLXNA2, SLC17A7, SIX3, GABBR1, AKAP5, HSD11B2, NMB, GRM4, HCN3, NTS, NTF3, CARTPT, NTN1, CDH4, POMC, MNX1, ADORA1, B3GALT1, PLXNA4, KSR2, FARP2, EMX1, RELN, APBB1, GRP,
TRNAU1AP, GRIA3, GRIN2A, PLEKHB1, DRAXIN, MAPT, SEMA3B, NXPH1, TRH, PISD, SLC6A7, EIF4G2, TNR, PDYN, PTDSS1, L1CAM, SEMA3F, RXFP3, RAPH1, MYOC, FJX1, CRYGD, TRHDE, SHH, HTR1B,
LHX9, PNPLA6, CAPN15, PTCH1, BRI3, SLC6A4, GATA2, TTC8, DPF1, OXTR, SMAD5-AS1, CALCB, MAP4, WARS1, CALCA, RNF139, PAX3, ANAPC5, NEFM, EI24, SYN1, ADCY8, ROBO3, DBH, CNIH2,
GDNF, GALP, SLC6A17, ZIC5, CLSTN1, ESRRB, TXNL4B, CHAF1A, ATOH7, HMX3, COX17, AVPR1A, COQ7, VIP, MED12, CLDN11, METRN, DST, HCN1, KLF9, CORT, MYO5A, RBFOX3, PLXNA1, SLC6A1,
NUMB, MCHR2, ADCYAP1, RGMB, TACR3, PGM3, NTNG2, LRRN1, TUBA1A, SEMA3A, RGMA, PTPN12, NIN, RLN3, THY1, NCKAP1, NOP56, KLHL27, KCNJ4, NFASC, CRABP1, RCVRN, QRFP, BARHL1, NENF,
ZIC4, TSN, SEMA3D, GRM1, HM13, ELF2, PITX2, HES5, UBN1, SLC35E2B, DBNL, EGR1, SLC1A6, GRM5, CNP, TPH1, AIF1, HTR2C, IGLL5, SNAP23, RBPMS, GLDN, B4GALNT1, CA1, EMP3,
KCNJ14, GPM6A, PRLH, TAL2, SLC18A2, CEND1, HELT, GLB1, LHB, PTPN9, NCAM1, GAP43, CLIP1, FGFR3, SLC1A3, CELF4, NPB, CNTN4, MAOA, CASP3, SYP, STMN2, VIM, LHX2, DMBX1,
MPEG1, ELAVL3, CTNNBIP1, CLCF1, PCP4, PCNA, NPAT, MEIS1, PRPH2, ALPP, PTS, PTPRS, CLK1, BTNL2, MLF1, EPHA6, SGCA, PTPRD, KTN1, NEFH, FRY, SOX2, GRIN2B, CHRM2, DLD,
RLN1, TENM1, PRELP, SLC4A8, NMUR1, SLC1A2, GRIN2D, NEUROD6, ABCG4, TOM1, KIRREL3, SELENOI, WNT1, HK1, PTN, FOXP2, ITGA8, LHX5, PRNP, CDS2, ANOS1, CHPF, CHRDL1, DRD2, SLC30A2,
MBP, HOMER1, NRCAM, PPP1R1B, GRM6, GNRHR2, PMCH, PPY, HNRNPM, SLC32A1, SOX13, NPTXR, SLC18A3, TNC, SCP2, CNGB3, PBX2, GNRHR, EDN1, INSC, FGF2, IRX6, RXRG, GABRD, DNM2,
GNPTAB, DNAH8, AVP, BBS2, SON, QPRT
